Organism: Homo sapiens
Source: ChEA3 tissue library, ovary
Content: genes co-expressed with the factor in samples of this tissue

Co-expressed genes (300):
RP11-480G7.2, RP11-276H19.4, RP11-363H12.1, MTMR7, AC115115.4, AC113404.1, RASGEF1A, FSCN1P1, RP11-465N4.2, RP11-12M9.4, ACER1, SLC60A2, SIRPB1, TCEAL2, ZNF567, SIM1, ACYP2, RP11-16L9.1, DAW1, KRTCAP3, FADS6, XXBAC-B562F10.12, RAB25, AC254944.1, PRMT1P1,
TMEM185A, MAGI3, SLC6A9, MYH7B, RC3H2, NMNAT3, ADAM1B, MDFI, ZNF860, AC027612.1, TREML1, MOXD1, CHCHD2P6, AC092646.2, JMJD7, FCHO1, BYSL, USP19, RP11-349N19.2, UBE2W, MAMSTR, RP11-1360M22.10, NPM1P27, RP11-325M4.2, LRRIQ3,
HSPB2-C11orf52, RTN3P1, RANP7, NUDT10, SNRPGP16, RP11-14J7.7, CDKAL1, RP11-478L17.1, RPS3AP17, RP11-309H21.4, CTD-2014N11.1, RP11-296C13.1, MYMK, ZYXP1, CTD-2355J17.2, KRTAP13-6P, OR8K2P, KRT16P4, RP11-864N7.1, RP11-552O4.2, DISP3, RP11-84O12.2, OR5J1P, PTGES3P4, CTC-543D15.1,
RAD17P1, RP11-647P12.2, RP11-90H3.2, PHAX, TLR10, RP11-1299A16.1, C9orf85, ARSFP1, CTSL3P, ENPP7P6, ZNF777, OR7E105P, ID2, SLX9P1, RP11-146N23.1, RP4-562J12.1, UCMA, ECE2, SRP68P2, IFT54, RP11-228O6.2, RP11-279O22.1, RP11-451O13.1, RP11-363E6.1, AC003958.6,
RP11-435I3.1, RP11-317P15.6, PDE2A, RP11-384D10.1, RP11-78E6.1, RP11-438F14.10, AP000925.2, RP11-185J20.2, CTD-2335L22.6, RPS3AP24, KRTAP13-5P, LUC7L2, RP11-700E23.3, ANXA2P1, RPL18AP17, RPL21P43, OR4A44P, RP1-281H8.3, PGBD4P5, RP3-341D10.1, RP11-654F3.1, GYPA, CFAP53, HLA-DQB3, SYT8,
CFAP144, LL22NC03-23C6.15, CTD-2026D23.1, TRMT112P5, RP11-346J10.3, AC103563.6, OR4R3P, RPS24P6, RP3-437C15.2, RP11-134N8.2, RP5-1004I9.2, VN1R36P, RP11-790I12.3, RPS27AP14, RP11-63N3.2, RAC1P8, NCR2, WDR59, RP11-297L17.6, MTND5P4, OR5AL2P, MYBPC3, AC011233.2, PGBD4P4, CTD-2351A8.1,
RP1-281E18.1, ARL2BPP6, MTND4LP18, RP11-598F17.2, UBE2NP1, AARS1P1, FECHP1, RP5-945F2.1, COX5BP8, OR4A2P, RP13-278H16.2, SLC2AXP1, TRAV15, RP11-521D12.4, MYCN, CTD-3073N11.5, RP11-20I6.1, RFC3P1, TUBBP11, RP11-2J18.1, RP11-2L13.1, RP11-432M8.20, OR5G4P, RP11-443B9.1, RP11-93K22.7,
RP11-643G16.4, OR5BN1P, AP000567.27, MTCO3P41, RP11-463J7.1, MTCO3P30, PPFIA3, B3GALT5, LL22NC03-84E4.13, AC135999.2, RP11-782E2.2, MTCO1P52, RP11-955H22.4, RP11-379J13.1, RP11-20E23.1, COX6B1P7, PSAT1P1, TRIM60, OR5B15P, RP11-432M8.6, RP11-274E7.1, RPL23AP21, RP4-657M3.2, HCFC2P1, RP13-526J3.1,
RP4-775D17.1, RP11-1O2.2, C1QL1P1, RP11-61K20.1, RP11-341A22.1, RP11-512G4.1, AC018693.5, FTLP19, DDX43P2, OR10AF1P, USP17L5, RP11-174C7.1, SIRPB2, TUBB4BP4, RPS29P26, CTD-2151L9.2, VN1R31P, RP11-192B18.1, RP11-683L23.6, IGKV3-25, RP13-77O11.12, IGKV2-19, RAP1AP, RP5-964H19.4, RPF2P2,
RP11-12P19.2, RP11-169E6.3, RASGRP4, USP17L27, USP17L28, USP17L29, USP17L30, CTD-2027G2.1, RP3-416J7.1, RP11-89K18.1, AC090955.5, RP11-710N8.3, RPS27P18, RP3-388N15.2, FAM166AP2, RP4-655C5.7, IGHVII-1-1, RP11-5C23.4, CTA-440B3.1, OR4U1P, IGKV3-31, MTCO2P3, RP11-107P7.2, RP11-179G8.1, RP11-215I16.1,
RPP40P1, CTD-2616J11.15, KMT5A, RP11-75A5.1, LTBP1, RP1-253B10.2, WWP1P1, RP11-321E2.11, OR10AK1P, AC073465.2, IGLVIV-66-1, FRG2GP, RP13-359K18.1, IGHVIII-11-1, RAD51B, RP11-654C22.1, WASF3, TRIM60P16, RNF138P2, RP11-158O16.1, RP11-669M2.2, RP11-492M19.3, VENTXP2, RPL7AP13, RP11-463M14.1,
MRPS17P3, RP11-118H4.3, RP11-432M8.21, CAMLG, IGHV3-50, RP11-286H14.1, AC005626.3, IGHV8-51-1, RP11-341G2.3, PTMAP3, IGLVIV-53, RP11-529A4.16, RP11-693I21.1, PPIAP17, LCN1P2, SNRPFP3, RP11-74M13.3, RP11-163I18.2, PGAM3P, RP11-38O14.6, RP11-569H17.1, CTA-125H2.3, MTCYBP31, MTND3P24, RP11-382N13.3

Transcription factor: ZNF620 (zinc finger protein 620)
